Organism: Macaca mulatta
Source: Gene Ontology annotations
Aspect: biological process
Evidence codes: IEA electronic annotation

Genes annotated directly (2):
- RILPL1 (Rab interacting lysosomal protein like 1): involved in, IEA
- RILPL2 (Rab interacting lysosomal protein like 2): involved in, IEA

GO term: protein transport from ciliary membrane to plasma membrane
The directed movement of protein from ciliary membrane to plasma membrane.
Identifier: GO:1903445
Parent terms: is a protein transport within lipid bilayer; is a establishment of protein localization to plasma membrane; is a protein localization to plasma membrane
